# low-density lipoprotein particle binding

Organism: Sus scrofa
Source: Gene Ontology annotations
Aspect: molecular function
Evidence codes: IBA biological aspect of ancestor; IEA electronic annotation

Binding to a low-density lipoprotein particle, a lipoprotein particle that is rich in cholesterol esters and low in triglycerides, is typically composed of APOB100 and APOE, and has a density of 1.02-1.06 g/ml and a diameter of between 20-25 nm.

Genes annotated directly (6):
- LOC100511343 (platelet glycoprotein 4): enables, IBA
- LOC396842 (C-reactive protein, pentraxin-related): enables, IBA
- MSR1 (macrophage scavenger receptor 1): enables, IBA; IEA
- SCARB1 (scavenger receptor class B member 1): enables, IBA; IEA
- SCARF1 (scavenger receptor class F member 1): enables, IBA; IEA
- STAB2 (stabilin 2): enables, IBA

Genes annotated directly: enables, IEA (6):
- THBS1 (thrombospondin 1)
- STAB1 (stabilin 1)
- TREM2 (triggering receptor expressed on myeloid cells 2)
- CDH13 (cadherin 13)
- SAMD1 (sterile alpha motif domain containing 1)
- PCSK9 (proprotein convertase subtilisin/kexin type 9)

Identifier: GO:0030169
Synonyms: LDL binding
Parent terms: is a lipoprotein particle binding
